# Tumor Necrosis Factor Receptor Binding (GO:0005164)

Organism: Homo sapiens
Source: Enrichr library GO Molecular Function 2026
Set type: genes annotated to a Gene Ontology molecular function
Resource: http://www.geneontology.org/

Genes (10):
- TRAF4 (TNF receptor associated factor 4)
- TRAF1 (TNF receptor associated factor 1)
- BABAM2 (BRISC and BRCA1 A complex member 2)
- STAT1 (signal transducer and activator of transcription 1)
- TNFSF11 (TNF superfamily member 11)
- TRAF2 (TNF receptor associated factor 2)
- TNF (tumor necrosis factor)
- TRIM37 (tripartite motif containing 37)
- TRAF3 (TNF receptor associated factor 3)
- TRAP1 (TNF receptor associated protein 1)
